Organism: Homo sapiens
Source: Gene Ontology annotations
Aspect: molecular function
Evidence codes: EXP inferred from experiment; IBA biological aspect of ancestor; IDA direct assay; IEA electronic annotation; IGI genetic interaction; IMP mutant phenotype; ISS sequence or structural similarity; NAS non-traceable author statement; TAS traceable author statement

Genes annotated directly (13):
- AGPAT2: enables, IMP PMID:15629135; IDA PMID:19075029; IDA PMID:21873652; IDA PMID:9212163; 5 more
- LCLAT1 (lysocardiolipin acyltransferase 1): enables, IDA PMID:16620771; IDA PMID:19075029; TAS; IEA
- AGPAT5: enables, NAS PMID:15367102; IDA PMID:21173190; TAS; IEA
- PNPLA3: enables, EXP PMID:21878620; IDA PMID:22560221; IEA
- AGPAT3: enables, NAS PMID:15367102; IDA PMID:21173190; TAS; IEA; 1 more
- LPCAT1 (lysophosphatidylcholine acyltransferase 1): enables, TAS; IEA; ISS
- AGPAT1: enables, IDA PMID:21873652; IGI PMID:9212163; IDA PMID:9461603; TAS; 2 more
- MBOAT2: enables, EXP PMID:18772128; TAS; IEA
- GPAT3 (glycerol-3-phosphate acyltransferase 3): enables, IDA PMID:19318427; TAS; IEA
- GPAT2 (glycerol-3-phosphate acyltransferase 2, mitochondrial): enables, IEA; ISS
- AGPAT4: enables, NAS PMID:15367102; TAS; IEA; ISS; 1 more
- ABHD5 (abhydrolase domain containing 5, lysophosphatidic acid acyltransferase): enables, IDA PMID:18606822; IEA
- LPCAT2 (lysophosphatidylcholine acyltransferase 2): enables, IDA PMID:20363836; TAS; IEA

Genes annotated directly: enables, TAS (8):
CRLS1, GPAT4, LPCAT3, LPCAT4, LPGAT1, MBOAT1, MBOAT7, TAFAZZIN

Shown not to apply (1):
- GPAT4 : enables, IDA PMID:18238778

GO term: 1-acylglycerol-3-phosphate O-acyltransferase activity
Catalysis of the reaction: acyl-CoA + 1-acyl-sn-glycerol-3-phosphate = CoA + 1,2-diacyl-sn-glycerol-3-phosphate.
Identifier: GO:0003841
Synonyms: 1-acyl-sn-glycerol-3-phosphate acyltransferase activity; lysophosphatidate acyltransferase activity
Parent terms: is a acylglycerol O-acyltransferase activity; is a lysophosphatidic acid acyltransferase activity
